# PD226755

Organism: Homo sapiens
Source: Probes & Drugs

Targets (5):
- MAPT (microtubule associated protein tau): biochemical pActivity 4.5
- NPC1 (NPC intracellular cholesterol transporter 1): biochemical pActivity 5.7
- RAB9A (RAB9A, member RAS oncogene family): biochemical pActivity 5.9
- RORC (RAR related orphan receptor C): biochemical pActivity 6.38
- SMN1 (survival of motor neuron 1, telomeric): biochemical pActivity 4.95
